ATP metabolic process
Xenopus tropicalis, Gene Ontology annotations

The chemical reactions and pathways involving ATP, adenosine triphosphate, a universally important coenzyme and enzyme regulator.

Identifier: GO:0046034
Synonyms: ATP metabolism
Parent terms: is a nucleoside triphosphate metabolic process; is a purine ribonucleotide metabolic process; is a purine ribonucleoside triphosphate metabolic process
Child terms with annotated genes: glycolytic process (24); ATP biosynthetic process (19); ATP generation from poly-ADP-D-ribose (1)
Aspect: biological process
Evidence codes: IBA biological aspect of ancestor; IEA electronic annotation; ISS sequence or structural similarity

Genes annotated directly (2):
- enpp1 (ectonucleotide pyrophosphatase/phosphodiesterase 1): involved in, IBA
- fignl1 (fidgetin-like 1): acts upstream of or within, ISS

Genes annotated directly: acts upstream of or within, IEA (9):
- ak1 (adenylate kinase 1)
- ak2 (adenylate kinase 2)
- ak4 (adenylate kinase 4)
- atp5f1a (ATP synthase F1 subunit alpha)
- atp5f1b (ATP synthase F1 subunit beta)
- atp6v1a (ATPase H+ transporting V1 subunit A)
- atp6v1al (ATPase, H+ transporting, lysosomal 70kDa, V1 subunit A like)
- atp6v1b1 (ATPase H+ transporting V1 subunit B1)
- atp6v1b2 (ATPase, H+ transporting, lysosomal 56/58kDa, V1 subunit B2)

Further genes annotated to more specific terms (42):
aldoa, aldob, aldoc, atp5f1c, atp5f1d, atp5f1e, atp5mc2, atp5mc3, atp5me, atp5mf, atp5mg, atp5pb, atp5pd, atp5pf, atp5po, ATP6, bpgm, eno1, eno3, eno4, gapdh, gck, gpi, hk1, hk3,
hkdc1, hkdc1l, LOC100492955, LOC100493823, mt-atp6, mt-atp8, mtnap1, nudt2, parg, pfkm, pfkp, pgam1, pgam2, pgk1, pklr, pkm, tpi1
